microRNA set: STXBP6
Species: Homo sapiens
Database: miEAA, miRTarBase mature

microRNAs (3):
- hsa-miR-4539
- hsa-miR-574-5p
- hsa-miR-6867-5p
